Organism: Homo sapiens
Source: Harmonizome dataset GeneRIF Biological Term Annotations
Set type: biological term
Association: gene-biological term associations from literature-supported statements describing functions of genes
Measurement: association by literature curation

Genes (90):
- ADGRL3 (adhesion G protein-coupled receptor L3)
- ADIPOQ (adiponectin, C1Q and collagen domain containing)
- ADRA1B (adrenoceptor alpha 1B)
- ADRA2A (adrenoceptor alpha 2A)
- ADRB2 (adrenoceptor beta 2)
- ANKK1 (ankyrin repeat and kinase domain containing 1)
- APP (amyloid beta precursor protein)
- AR (androgen receptor)
- AVPR1B (arginine vasopressin receptor 1B)
- BAIAP2 (BAR/IMD domain containing adaptor protein 2)
- BDNF (brain derived neurotrophic factor)
- BMAL1 (basic helix-loop-helix ARNT like 1)
- BRCA1 (BRCA1 DNA repair associated)
- CARTPT (CART prepropeptide)
- CCSER1 (coiled-coil serine rich protein 1)
- CD72 (CD72 molecule)
- CDH13 (cadherin 13)
- CDK5 (cyclin dependent kinase 5)
- CHRNA6 (cholinergic receptor nicotinic alpha 6 subunit)
- CHRNA7 (cholinergic receptor nicotinic alpha 7 subunit)
- CLOCK (clock circadian regulator)
- CNTFR (ciliary neurotrophic factor receptor)
- COMT (catechol-O-methyltransferase)
- DBH (dopamine beta-hydroxylase)
- DGKH (diacylglycerol kinase eta)
- DMD (dystrophin)
- DPP4 (dipeptidyl peptidase 4)
- DRD1 (dopamine receptor D1)
- DRD2 (dopamine receptor D2)
- DRD3 (dopamine receptor D3)
- DRD4 (dopamine receptor D4)
- DRD5 (dopamine receptor D5)
- EPHA5 (EPH receptor A5)
- ERBB2 (erb-b2 receptor tyrosine kinase 2)
- ERBB4 (erb-b2 receptor tyrosine kinase 4)
- F2RL3 (F2R like thrombin or trypsin receptor 3)
- FAS (Fas cell surface death receptor)
- FASN (fatty acid synthase)
- FCGR2B (Fc gamma receptor IIb)
- GNAO1 (G protein subunit alpha o1)
- GRIN1 (glutamate ionotropic receptor NMDA type subunit 1)
- GRIN2A (glutamate ionotropic receptor NMDA type subunit 2A)
- HLA-DRB1 (major histocompatibility complex, class II, DR beta 1)
- HSPB1 (heat shock protein family B (small) member 1)
- HTR1A (5-hydroxytryptamine receptor 1A)
- HTR1B (5-hydroxytryptamine receptor 1B)
- HTR1D (5-hydroxytryptamine receptor 1D)
- HTR2C (5-hydroxytryptamine receptor 2C)
- ITGB3 (integrin subunit beta 3)
- KCNIP4 (potassium voltage-gated channel interacting protein 4)
- KCNJ11 (potassium inwardly rectifying channel subfamily J member 11)
- LGI1 (leucine rich glioma inactivated 1)
- LMX1B (LIM homeobox transcription factor 1 beta)
- LYN (LYN proto-oncogene, Src family tyrosine kinase)
- MAOA (monoamine oxidase A)
- MAOB (monoamine oxidase B)
- MAPT (microtubule associated protein tau)
- MIR30A (microRNA 30a)
- NOS1 (nitric oxide synthase 1)
- NR3C2 (nuclear receptor subfamily 3 group C member 2)
- OPRM1 (opioid receptor mu 1)
- OXTR (oxytocin receptor)
- PDLIM1 (PDZ and LIM domain 1)
- PICK1 (protein interacting with PRKCA 1)
- PKLR (pyruvate kinase L/R)
- PON1 (paraoxonase 1)
- PRTG (protogenin)
- PTGDS (prostaglandin D2 synthase)
- RHOA (ras homolog family member A)
- RNLS (renalase, FAD dependent amine oxidase)
- S100B (S100 calcium binding protein B)
- SCNN1A (sodium channel epithelial 1 subunit alpha)
- SERPINE1 (serpin family E member 1)
- SLC6A2 (solute carrier family 6 member 2)
- SLC6A3 (solute carrier family 6 member 3)
- SLC6A4 (solute carrier family 6 member 4)
- SLC9A1 (solute carrier family 9 member A1)
- SNAP25 (synaptosome associated protein 25)
- SNCA (synuclein alpha)
- STS (steroid sulfatase)
- SYN3 (synapsin III)
- TACR1 (tachykinin receptor 1)
- TBXA2R (thromboxane A2 receptor)
- TERF2IP (TERF2 interacting protein)
- TNFSF13 (TNF superfamily member 13)
- TPH1 (tryptophan hydroxylase 1)
- TPH2 (tryptophan hydroxylase 2)
- TTC3 (tetratricopeptide repeat domain 3)
- UCHL1 (ubiquitin C-terminal hydrolase L1)
- XKR4 (XK related 4)

Gene list: hyperactivity
